retinitis pigmentosa 77
Saccharomyces cerevisiae S288C, Alliance of Genome Resources disease annotations

A retinitis pigmentosa that has material basis in mutation in the REEP6 gene on chromosome 19p13.

Identifier: DOID:0080350
Synonyms: REEP6-RELATED CONDITION; REEP6-RELATED DISORDERS; RP77
Parent terms: is a autosomal recessive disease; is a retinitis pigmentosa
Evidence codes: IEA electronic annotation

Associated genes (1):
- YOP1 (Yop1p): implicated via orthology, IEA based on REEP6 (Hsa), Reep6 (Mmu)
